mitotic recombination-dependent replication fork processing
Homo sapiens, Gene Ontology annotations

Replication fork processing that includes recombination between DNA near the arrested fork and homologous sequences. Proteins involved in homologous recombination are required for replication restart.

Identifier: GO:1990426
Synonyms: homologous recombination-dependent replication fork processing; mitotic recombination involved in collapsed replication fork processing; mitotic recombination involved in recovery from replication fork arrest; mitotic recombination involved in recovery from replication fork stalling
Parent terms: is a replication fork processing; is a mitotic DNA replication maintenance of fidelity
Aspect: biological process
Evidence codes: IEA electronic annotation; IMP mutant phenotype

Genes annotated directly (2):
- RAD51 (RAD51 recombinase): involved in, IEA
- BRCA2 (BRCA2 DNA repair associated): involved in, IMP (occurs in chromosome, telomeric region) PMID:21076401
